Phenotype: increased food intake
Species: Rattus norvegicus
Database: Rat Genome Database, Mammalian Phenotype annotations
Description: increase in the total number of calories/food amount taken in over time when compared to the normal state
Identifier: MP:0011939
Parent terms: is a abnormal food intake
Child terms with annotated genes: polyphagia (4)

Genes whose perturbation gives this phenotype (5):
- Adcy3 (adenylate cyclase 3): PMID:39632398
- Glp1r (glucagon-like peptide 1 receptor): PMID:35618993
- Krtcap3 (keratinocyte associated protein 3): PMID:36212147
- Lepr (leptin receptor): PMID:9843879
- Sod3 (superoxide dismutase 3): PMID:31972339

Further genes annotated to more specific terms (3):
- Mc4r (melanocortin 4 receptor)
- Prlhr (prolactin releasing hormone receptor)
- Cckar (cholecystokinin A receptor)
